Organism: Homo sapiens
Source: Alliance of Genome Resources disease annotations
Evidence codes: IAGP association of genotype and phenotype; IEA electronic annotation

Associated genes (4):
- OPN1LW (opsin 1, long wave sensitive): implicated, IAGP | implicated via orthology, IEA based on Opn1mw (Mmu)
- OPN1MW (opsin 1, medium wave sensitive): implicated via orthology, IEA based on Opn1mw (Mmu) | implicated, IAGP
- OPN1MW2 (opsin 1, medium wave sensitive 2): implicated via orthology, IEA based on Opn1mw (Mmu)
- OPN1MW3 (opsin 1, medium wave sensitive 3): implicated via orthology, IEA based on Opn1mw (Mmu)

Disease: blue cone monochromacy
An achromatopsia that is characterized by severely impaired color discrimination, low visual acuity, nystagmus, photophobia due to the absence of functional long wavelength-sensitive and medium wavelength-sensitive cones in the retina and has material basis in alteration in the red (OPN1LW) and green (OPN1MW) visual pigment gene cluster on chromosome Xq28 or in the locus control region for the red and green pigment genes, located adjacent to and 5-prime of the pigment gene cluster.
Identifier: DOID:0050679
Synonyms: BCM; blue cone monochromatism; color blindness blue mono cone monochromatic type; CONE MONOCHROMATISM
Parent terms: is a X-linked recessive disease; is a achromatopsia
